Organism: Gallus gallus
Source: Gene Ontology annotations
Aspect: cellular component
Evidence codes: IBA biological aspect of ancestor; IEA electronic annotation

Genes annotated directly (2):
- CFAP69 (cilia and flagella associated protein 69): is active in, IBA | located in, IEA
- NPHP4 (nephrocystin 4): is active in, IBA | located in, IEA

Genes annotated directly: is active in, IBA (7):
A0A8V1A166, ARL13A, ARL13B, GUCY2D, IFT122, IFT20, IFT88

Genes annotated directly: located in, IEA (15):
- PKD2L1 (polycystin 2 like 1, transient receptor potential cation channel)
- NPY2R (neuropeptide Y receptor Y2)
- SEPTIN2 (septin 2)
- GLIS2 (GLIS family zinc finger 2)
- SSTR3 (somatostatin receptor 3)
- SEPTIN9 (septin 9)
- BBS4 (Bardet-Biedl syndrome 4)
- GLI1 (GLI family zinc finger 1)
- CEP89 (centrosomal protein 89)
- SEPTIN7 (septin 7)
- DRD2 (dopamine receptor D2)
- A0A8V0Y409
- GLI3 (GLI family zinc finger 3)
- A0A8V1ABB1
- IFT140 (intraflagellar transport 140)

Further genes annotated to more specific terms (98):
A0A8V0XIN7, A0A8V0XJM7, A0A8V0Y8D1, A0A8V0YC42, A0A8V0ZJZ3, A0A8V0ZZG3, A0A8V1AK15, ABCA4, ADCY3, ANK3, ARR3, BSG, C3H1ORF115, CDC14A, CDC14B, CDC50A, CDHR1, CEP250, CERKL, CFAP410, CFAP96, CIB2, CNGA1, CNGA4, CRB1,
CRY1, CRY2, DCDC2, FAM161A, GALR2, GNAT2, GNAT3, GNB1, GPR161, GRK2, GRK7, GRXCR1, GUCA1A, GUCA1B, GUCA1C, HNF1A, IFT52, IFT57, IFTAP, IMPG1, IQCB1, LCA5, LOC430443, LOC771085, LYAR,
MAGI2, MAP1A, MAP1B, MC4R, MKKS, MYO3B, MYO7A, NPFFR1, OCRL, OPN1LW, OPN1MSW, OPN1SW, OPN2SW, OPN5, OPN5L1, OPN5L2, OPNP, PCARE, PCDH15, PDC, PDE6C, PDE6H, PEX6, PHYH, PKHD1,
PROM1, PRPH2, PTCH1, PTGS1, RAC1, RHO, RP1, RPGR, RPGRIP1L, RSPH9, SAG, SLC24A1, SLC24A4, SMO, SPATA7, TBCC, TOPORS, TTLL4, TTLL5, USH1G, USH2A, VCAN, WHRN

GO term: non-motile cilium
A cilium which may have a variable array of axonemal microtubules but does not contain molecular motors.
Identifier: GO:0097730
Synonyms: immotile cilium; nonmotile cilium
Parent terms: is a cilium
Child terms with annotated genes: 9+0 non-motile cilium (94); 9+2 non-motile cilium (8); non-motile cilium membrane (7)
